GO term: phospholipid biosynthetic process
Species: Mus musculus
Database: Gene Ontology annotations
Description: The chemical reactions and pathways resulting in the formation of a phospholipid, a lipid containing phosphoric acid as a mono- or diester.
Identifier: GO:0008654
Synonyms: phospholipid anabolism; phospholipid biosynthesis; phospholipid formation; phospholipid synthesis
Parent terms: is a phospholipid metabolic process; is a lipid biosynthetic process; is a organophosphate biosynthetic process
Child terms with annotated genes: dolichyl diphosphate biosynthetic process (2); sphinganine-1-phosphate biosynthetic process (1); sphingomyelin biosynthetic process (19); isopentenyl diphosphate biosynthetic process (8); geranyl diphosphate biosynthetic process (2); geranylgeranyl diphosphate biosynthetic process (9); dolichyl monophosphate biosynthetic process (8); trans, trans-farnesyl diphosphate biosynthetic process (2); glycerophospholipid biosynthetic process (162); dimethylallyl diphosphate biosynthetic process (2); dolichol phosphate mannose biosynthetic process (4); ceramide phosphoethanolamine biosynthetic process (2)
Aspect: biological process
Evidence codes: IDA direct assay; IEA electronic annotation; IMP mutant phenotype; ISO sequence orthology; ISS sequence or structural similarity; NAS non-traceable author statement

Genes annotated directly (17):
- Acsl5 (acyl-CoA synthetase long-chain family member 5): involved in, ISO
- Acsl6 (acyl-CoA synthetase long-chain family member 6): involved in, ISO
- Agpat2 (1-acylglycerol-3-phosphate O-acyltransferase 2): involved in, NAS PMID:15367102; IEA
- Fgf7 (fibroblast growth factor 7): involved in, ISO
- Flvcr1 (feline leukemia virus subgroup C cellular receptor 1): involved in, ISS; IEA; ISO
- Gpat3 (glycerol-3-phosphate acyltransferase 3): involved in, IDA PMID:11003606
- Hexb (hexosaminidase B): acts upstream of or within, IMP (occurs in CNS neuron (sensu Vertebrata); occurs in hippocampus) PMID:15198669; IMP (occurs in cerebral cortex) PMID:15198669; IMP (occurs in cerebellum) PMID:15198669
- Lpcat1 (lysophosphatidylcholine acyltransferase 1): involved in, IDA PMID:16704971
- Mboat1 (membrane bound O-acyltransferase domain containing 1): involved in, IMP PMID:18287005
- Pgs1 (phosphatidylglycerophosphate synthase 1): involved in, ISS
- Pip5k1a (phosphatidylinositol-4-phosphate 5-kinase, type 1 alpha): involved in, IEA; ISO
- Plaat3 (phospholipase A and acyltransferase 3): involved in, IDA PMID:18614531
- Pld1 (phospholipase D1): acts upstream of or within, ISO PMID:18519738
- Pld6 (phospholipase D family member 6): involved in, IEA; ISO
- Ppard (peroxisome proliferator activator receptor delta): involved in, ISO; IEA
- Sh3glb1 (SH3-domain GRB2-like B1 (endophilin)): acts upstream of or within, IDA PMID:12456676
- Tmem38b (transmembrane protein 38B): acts upstream of or within, IMP (occurs in lung) PMID:19515693

Genes annotated directly: involved in, IEA (10):
- Agpat1 (1-acylglycerol-3-phosphate O-acyltransferase 1)
- Cdipt (CDP-diacylglycerol--inositol 3-phosphatidyltransferase)
- Cept1 (choline/ethanolaminephosphotransferase 1)
- Chpt1 (choline phosphotransferase 1)
- Crls1 (cardiolipin synthase 1)
- Fitm1 (fat storage-inducing transmembrane protein 1)
- Gpam (glycerol-3-phosphate acyltransferase, mitochondrial)
- Isyna1 (myo-inositol 1-phosphate synthase A1)
- Pisd (phosphatidylserine decarboxylase)
- Selenoi (selenoprotein I)

Further genes annotated to more specific terms (181):
Cert1, Pik3ca, Gusb, Pigs, Cers4, Chka, Pik3r4, Ajuba, Ttc7, Itpkb, Atg14, Dhdds, Pik3r1, Cds1, Pigm, Pyurf, Ptpmt1, Pik3cd, Inppl1, Dgkz, Ttc7b, Pgap3, Alox15, Lcat, Prkaa2,
Pcyt1a, Smg1, Dgkq, Abca8a, Vapa, Pigv, Mboat7, Kdsr, Dgkh, Tamm41, Lipi, Kat5, Cers5, Pi4ka, Abhd4, Lpcat3, Srd5a3, Pik3c2b, Dpm3, Pigh, Gpaa1, Degs1l, Efr3b, Dgki, Mtmr4,
Pip5k1c, Dhrs7b, Cds2, Samd8, Pigx, Dgkg, Vac14, Ube3c, Ptdss2, Dgkk, Arv1, Pld2, Far1, Agpat5, Chkb, Cln3, Degs1, Piga, Pik3c2a, Pcyt1b, Prkaa1, Dgkb, Pemt, Pip4k2b, Dgke,
Tmem150a, Sptlc1, Pigb, Inpp4a, Pip5k1b, Pign, Gpat2, Abca8b, Pigk, Dpm1, Pigl, Lpcat2, Mtmr3, Spata18, Dgkd, Pi4k2a, Becn1, Abhd8, Pik3cg, Dgka, Fabp5, Zranb1, Hmgcs1, Nus1, Pigo,
Ip6k1, Pgap4, Impa2, Sgms2, Idi2, Uvrag, Pla2g4c, Idi1, Dhrsx, Pnpla3, Plscr1, Agpat4, Fig4, Pgap1, Fdps, Pigf, Slc30a5, Pip4k2c, Pigu, Pitpnm2, Ip6k2, Pigp, Pla2g4a, Pigw, Impa1,
Mvd, Sh3yl1, Mppe1, Pigyl, Ptprq, Pmvk, Pik3c3, Itpka, Osbp, Inpp4b, Mvk, Atm, Pip4k2a, Hycc1, Cers1, Pigq, Pitpnc1, Lclat1, Sptlc2, Pigt, Sphk2, Pigc, Abhd5, Apoa1, Inpp5e,
Pla2g5, Etnk2, Dolk, Pi4k2b, Cwh43, Pgap2, Gpat4, Ip6k3, Pigz, Pigg, Acat2, Hdhd5, Liph, Pcyt2, Ggps1, Pi4kb, Dpm2, Apoa2, Etnk1, Pik3c2g, Sptssa, Sgms1, Hmgcr, Ptdss1, Hycc2,
Agpat3, Gm6993, Pip5kl1, Plcg2, Pik3cb, Itpkc
